Organism: Homo sapiens
Source: miEAA, NPInter precursor

microRNAs (1):
- hsa-mir-24-1

microRNA set: NONHSAG018168
